Organism: Rattus norvegicus
Source: Gene Ontology annotations
Aspect: biological process
Evidence codes: IBA biological aspect of ancestor; IEA electronic annotation; ISO sequence orthology

Genes annotated directly (6):
- Ido1 (indoleamine 2,3-dioxygenase 1): acts upstream of or within, ISO
- Tnfsf4 (TNF superfamily member 4): involved in, IEA; ISO
- Cd74 (CD74 molecule): involved in, IBA; ISO
- Nod2 (nucleotide-binding oligomerization domain containing 2): involved in, IEA; ISO
- Il33 (interleukin 33): acts upstream of or within, ISO | involved in, ISO
- Nlrp3 (NLR family, pyrin domain containing 3): involved in, IEA; ISO

Further genes annotated to more specific terms (11):
- Cd81 (Cd81 molecule)
- Dennd1b (DENN domain containing 1B)
- Gata3 (GATA binding protein 3)
- Il18 (interleukin 18)
- Il4 (interleukin 4)
- Il4r (interleukin 4 receptor)
- Il6 (interleukin 6)
- Prkcz (protein kinase C, zeta)
- Rara (retinoic acid receptor, alpha)
- Rsad2 (radical S-adenosyl methionine domain containing 2)
- Xcl1 (X-C motif chemokine ligand 1)

GO term: positive regulation of type 2 immune response
Any process that activates or increases the frequency, rate, or extent of a type 2 immune response.
Identifier: GO:0002830
Synonyms: up regulation of type 2 immune response; up-regulation of type 2 immune response; upregulation of type 2 immune response
Parent terms: is a regulation of type 2 immune response; is a positive regulation of immune response
Regulates: positively regulates type 2 immune response
Child terms with annotated genes: positive regulation of T-helper 2 cell differentiation (7); positive regulation of T-helper 2 cell cytokine production (9)
